Disease: Dilated cardiomyopathy with ataxia
Species: Homo sapiens
Database: Orphanet rare diseases and associated genes
Description: Dilated cardiomyopathy with ataxia (DCMA) is characterized by severe early onset (before the age of three years) dilated cardiomyopathy (DCM) with conduction defects (long QT syndrome), non-progressive cerebellar ataxia, testicular dysgenesis, and 3-methylglutaconic aciduria.
Identifier: ORPHA:66634
Parent terms: is a Syndrome associated with dilated cardiomyopathy; is a 3-methylglutaconic aciduria; is a Neurometabolic disease; is a Rare syndromic intellectual disability without multiple congenital anomalies/dysmorphic syndrome

Associated genes (1):
- DNAJC19 (DnaJ heat shock protein family (Hsp40) member C19): disease-causing germline mutation(s), PMID:16055927
